Organism: Mus musculus
Source: Mouse Genome Informatics, Mammalian Phenotype annotations of single-gene genotypes

Genes whose perturbation gives this phenotype (3):
- Fmo1 (flavin containing monooxygenase 1): Fmo1<em1Anz>/Fmo1<em1Anz> PMID:34500002
- Ttc39aos1 (Ttc39a opposite strand RNA 1): Ttc39aos1<em1Bcgen>/Ttc39aos1<em1Bcgen> PMID:33512718
- Fibcd1 (fibrinogen C domain containing 1): Fibcd1<tm1Spte>/Fibcd1<tm1Spte> PMID:34937773

Further genes annotated to more specific terms (10):
Asah1 Sros1 Aire Adar Tmem268 Cav1 Trim29 Tnk2 Pld4 Ube2s

Phenotype: increased cytokine level
more than the normal levels of any of the non-antibody proteins made by inflammatory leukocytes and some non-leukocytic cells that affect the behavior of other cells
Identifier: MP:0014433
Synonyms: elevated cytokine level
Parent terms: is a abnormal cytokine level; is a increased protein level
Child terms with annotated genes: increased chemokine level (7); increased interferon level (3)
